Organism: Homo sapiens
Source: Harmonizome dataset GeneRIF Biological Term Annotations
Set type: biological term
Association: gene-biological term associations from literature-supported statements describing functions of genes
Measurement: association by literature curation

Genes (13):
ALDH3A2, UCP2, GHRL, GIP, VDR, SYK, FAAH, PRKCE, GCG, SREBF1, LEP, RETN, CNR1

Gene set: diversion
